Organism: Candida parapsilosis CDC317
Source: Gene Ontology annotations
Aspect: biological process
Evidence codes: IEA electronic annotation

Genes annotated directly (1):
- SUV3 (ATP-dependent RNA helicase): acts upstream of or within, IEA

Further genes annotated to more specific terms (1):
CPAR2_400010

GO term: mitochondrial RNA 3'-end processing
Any process involved in forming the mature 3' end of an RNA molecule transcribed from a mitochondrial genome; occurs in the mitochondrion.
Identifier: GO:0000965
Parent terms: is a mitochondrial RNA processing; is a RNA 3'-end processing
Child terms with annotated genes: mitochondrial tRNA 3'-end processing (1)
